Transcription factor: ASCL5 (achaete-scute family bHLH transcription factor 5)
Species: Homo sapiens
Database: ChEA3 tissue library, hematopoietic
Content: genes co-expressed with the factor in samples of this tissue

Co-expressed genes (300):
RP11-221H10.1, ACE3P, OR5AC1, KRTAP23-1, RP1-172I22.1, RP11-154D9.1, LRRC30, OR1P1, OR4A19P, RP11-521P1.1, SLC20A1P2, OR5B12, RP11-96J15.1, OR10H4, CTD-2151A2.2, LY6D, KRTAP11-1, RP11-460B17.1, ANP32BP2, RP11-417J1.3, OR5H3P, RP11-228G3.1, OR2E1P, GALNS, CTD-2183H9.7,
RBMY2NP, OR4A8, PRSS3P5, RP11-84O12.3, SDHCP1, KRTAP24-1, RP11-19P22.2, RP13-644M16.3, RP5-1055C14.6, SPINK14, OR51B8P, RNF138P2, MYOD1, AC011999.1, H3-4, RP11-509P12.1, CTD-2007F2.1, CTD-2515C13.1, OR5AZ1P, RP11-541M12.3, RP11-206P5.2, TRIM60P13, OR10Q1, KRTAP12-1, RP11-573C10.1,
XXBAC-B476C20.11, HNRNPRP2, HSPA8P13, CTD-2049O17.1, CTXN2, CTD-2522B17.8, OR51H2P, OR4Q1P, POM121L3P, PHKG1P2, RP5-1115A15.2, KRT8P6, MTND1P35, PRAMEF5, STRA8, HNRNPKP5, RP11-440D17.5, SPATA31E1, ARHGAP42P3, OR8B4, FAM8A4P, OR4K5, FRG2JP, PCP4L1, SPATA3,
MTND4P21, OR51S1, MTCYBP28, PNLIPRP3, CTD-2309H9.4, SLC29A4P1, CCDC141, SYT14, ASB15, DMRT3, PRAMEF15, MRPS18BP1, RARRES2P6, SYPL2, RP11-87O11.1, HMGN1P6, AC009091.1, FRG2IP, RP11-375A20.1, IGHV3-54, AC134915.1, MTCYBP7, RP3-340B19.5, RP13-147D17.1, VENTXP5,
RP4-562J12.1, AF121897.4, CCT4P1, RP11-813B8.1, SERTM1, RP11-335L23.2, SLC22A13, OR7E83P, SEMA3E, OR1E3, ITM2BP1, CYP11B1, RP11-588H23.5, KNG1, OR4K14, KRT8P23, RP11-690D19.4, OR10AB1P, RP11-712B9.5, RP11-293F5.8, CH17-78J1.1, CRP, PGAM1P1, TRAV24, RP3-419C19.3,
LIPK, ARPC3, FAM151A, LRATD1, HNRNPDLP4, DUX4L35, CRNN, KCNJ18, SVEP1, TEX55, ABC12-47964100C23.1, OR9Q2, IL21, TBX6, CIMAP1A, RP5-1099C19.2, RP11-1137G4.4, TRMT6, RP11-580J4.1, RP11-268G12.2, NR1H5P, RBMY2EP, RP11-747H12.3, AGGF1P9, KRT18P67,
RP11-775L16.1, GML, ZBTB12BP, AP000438.4, RP11-96A1.4, CPSF4L, LETM1P2, CKAP4, VN1R71P, USP24P1, MS4A12, KRTAP19-10P, RP1-305G21.1, GS1-466O4.2, IGFL1P1, RPL23AP22, FTH1P9, ERBB4, RP11-359I18.1, ERVV-2, RP1-305B16.3, NOC2LP2, RPS7P9, RP11-325K19.6, MTCO2P17,
TRIM51CP, OR7A10, GCK, RP11-386I14.2, RP11-366L18.1, FTLP1, ZNF385D, AC009237.4, AC018892.8, FOXP1, RP11-408E5.4, AC139712.2, RP11-15B24.3, C4BPA, HNRNPA1P45, MAP3K19, HCG22, FGA, RP1-142F18.2, APBA1, RP11-424E7.3, OR51D1, UBLCP1, DEFB127, GRAMD4P8,
PLSCR5, RP11-308D16.1, OR8K5, AC073333.1, IP6K3, PTPRK, RIT2, RP11-351I21.6, SMPD4P2, RP11-432M8.16, RP3-403A15.1, RP1-85D24.2, RP1-8B22.2, RP1-85D24.3, PCDHA2, PRR35, CEP57L1, RP13-210D15.8, FBXO31, CASR, TRIM51FP, CTD-2193P3.1, GAD2, RP11-570L14.1, GAPDHP27,
RP11-606M12.1, PANX3, ARHGAP40, MTND5P29, RP11-104H15.12, RP11-344A7.1, SNRPCP8, AC087163.3, STK17A, ANO2, AC005255.5, MYL6P3, LRFN1, AGGF1P4, B3GALNT2, AC093899.3, OR11H4, GFAP, ZFRP1, RP11-681L4.2, CLYBL, LSM3P5, ZFAT, BSX, RP1-85D24.1,
RP11-241F15.5, RP11-561C5.1, RP11-109E12.4, ST6GALNAC3, TCF3P1, ABCA9, RUNDC1, ATP6V1G1P6, RPL35AP26, RP5-1173I20.1, POU5F1P7, KCNB2, GAPDHP55, RP11-486M3.2, TMEM232, BAGE5, TIMM17BP1, AC092580.1, RP11-259G18.2, HMGN2, BRD7P5, AC133644.3, IRAK2, IL6RP1, RP11-1281K21.9,
ANXA8, FGG, SYT6, EFCAB9, RP11-503I22.2, RGPD3, FAM166AP2, BRI3, MBD3L4, FGF19, AC007389.2, SP3P, CLEC19A, EML3, PRR36, PRSS50, NHSL1, TMEM53, TRIM53BP, ZNF560, STOML1, HYAL4, ZNF286B, RP11-339B21.8, ZFP64P1
